Organism: Mus musculus
Source: miEAA, GO Annotations indirect mature

microRNAs (29):
mmu-miR-466o-5p, mmu-miR-434-3p, mmu-miR-448-3p, mmu-miR-3066-5p, mmu-miR-511-3p, mmu-miR-297b-5p, mmu-miR-590-3p, mmu-miR-674-5p, mmu-miR-129-2-3p, mmu-miR-876-5p, mmu-miR-509-5p, mmu-miR-3473d, mmu-miR-122-5p, mmu-miR-129-1-3p, mmu-miR-376b-3p, mmu-miR-466g, mmu-miR-568, mmu-miR-466c-5p, mmu-miR-27a-3p, mmu-miR-297a-5p, mmu-miR-1904, mmu-miR-544-3p, mmu-miR-3112-5p, mmu-miR-297c-5p, mmu-miR-453,
mmu-miR-1933-3p, mmu-miR-27b-3p, mmu-miR-673-5p, mmu-miR-466b-5p

microRNA set: cellular defense response (GO:0006968)
